# mosaic variegated aneuploidy syndrome 2

Organism: Mus musculus
Source: Alliance of Genome Resources disease annotations
Evidence codes: IEA electronic annotation

A mosaic variegated aneuploidy syndrome that is characterized by slowly before and after birth and typically normal head size and that has material basis in homozygous or compound heterozygous mutation in the CEP57 gene on chromosome 11q21.

Associated genes (1):
- Cep57 (centrosomal protein 57): implicated via orthology, IEA based on CEP57 (Hsa)

Identifier: DOID:0080142
Synonyms: CEP57-RELATED CONDITION; MVA2
Parent terms: is a autosomal recessive disease; is a mosaic variegated aneuploidy syndrome
